Organism: Mus musculus
Source: PathWhiz, Enrichment Map gene sets
Note: members projected from human orthologs

Genes (13):
Akr1b1 Aldoa Fbp1 Gmds Gmppa Khk Mpi Pfkfb1 Pfkl Pmm1 Sord Tpi1 Uxs1

Pathway: Fructosuria
Identifier: PW122105
